# SMC4 (structural maintenance of chromosomes 4)

Organism: Homo sapiens
Source: TFLink, small- and large-scale evidence

Targets (9):
- OSBP (oxysterol binding protein)
- CBX5 (chromobox 5)
- EXOC8 (exocyst complex component 8)
- HNRNPA1 (heterogeneous nuclear ribonucleoprotein A1)
- LIAT1 (ligand of ATE1)
- CORT (cortistatin)
- CDKN2B (cyclin dependent kinase inhibitor 2B)
- TRIM7 (tripartite motif containing 7)
- VPS35 (VPS35 retromer complex component)
